Organism: Danio rerio
Source: Gene Ontology annotations
Aspect: molecular function
Evidence codes: IBA biological aspect of ancestor; IEA electronic annotation; IPI physical interaction

Genes annotated directly (4):
- npffr2a: enables, IEA
- pdyn (prodynorphin): enables, IPI with oprd1a PMID:17069980; IPI with oprk1 PMID:17069980; IPI with oprd1b PMID:17069980; IPI with oprm1 PMID:17069980
- penka (proenkephalin a): enables, IBA
- pnoca (prepronociceptin a): enables, IBA

GO term: opioid receptor binding
Binding to an opioid receptor.
Identifier: GO:0031628
Parent terms: is a G protein-coupled receptor binding
